Organism: Homo sapiens
Source: MSigDB 2026.2.Hs, GO biological process

Members (122):
- ADAT2 (adenosine deaminase tRNA specific 2)
- ADAT3 (adenosine deaminase tRNA specific 3)
- AGTPBP1 (ATP/GTP binding carboxypeptidase 1)
- ARHGAP35 (Rho GTPase activating protein 35)
- ASCL1 (achaete-scute family bHLH transcription factor 1)
- ATP7A (ATPase copper transporting alpha)
- B2M (beta-2-microglobulin)
- B4GALT5 (beta-1,4-galactosyltransferase 5)
- B4GALT6 (beta-1,4-galactosyltransferase 6)
- BLOC1S2 (biogenesis of lysosomal organelles complex 1 subunit 2)
- BMP2 (bone morphogenetic protein 2)
- BRINP1 (BMP/retinoic acid inducible neural specific 1)
- BRINP2 (BMP/retinoic acid inducible neural specific 2)
- BRINP3 (BMP/retinoic acid inducible neural specific 3)
- C12orf57 (chromosome 12 open reading frame 57)
- C21orf91 (chromosome 21 open reading frame 91)
- CBLN1 (cerebellin 1 precursor)
- CEND1 (cell cycle exit and neuronal differentiation 1)
- CHD5 (chromodomain helicase DNA binding protein 5)
- CHRNB2 (cholinergic receptor nicotinic beta 2 subunit)
- CSF1R (colony stimulating factor 1 receptor)
- CSNK1D (casein kinase 1 delta)
- CTNNB1 (catenin beta 1)
- DISC1 (DISC1 scaffold protein)
- DKK1 (dickkopf Wnt signaling pathway inhibitor 1)
- DLL4 (delta like canonical Notch ligand 4)
- DLX1 (distal-less homeobox 1)
- DLX2 (distal-less homeobox 2)
- DRAXIN (dorsal inhibitory axon guidance protein)
- DRD1 (dopamine receptor D1)
- DRD2 (dopamine receptor D2)
- EOMES (eomesodermin)
- EPHA4 (EPH receptor A4)
- EPHB1 (EPH receptor B1)
- ERBB4 (erb-b2 receptor tyrosine kinase 4)
- FAIM2 (Fas apoptotic inhibitory molecule 2)
- FGF8 (fibroblast growth factor 8)
- FGFR2 (fibroblast growth factor receptor 2)
- FOXN4 (forkhead box N4)
- FOXP2 (forkhead box P2)
- FZD1 (frizzled class receptor 1)
- GABRB1 (gamma-aminobutyric acid type A receptor subunit beta1)
- GBA2 (glucosylceramidase beta 2)
- GLI2 (GLI family zinc finger 2)
- GRID2 (glutamate ionotropic receptor delta type subunit 2)
- HES1 (hes family bHLH transcription factor 1)
- INHBA (inhibin subunit beta A)
- ISL1 (ISL LIM homeobox 1)
- KIFBP (kinesin family binding protein)
- KNDC1 (kinase non-catalytic C-lobe domain containing 1)
- LHX1 (LIM homeobox 1)
- LHX5 (LIM homeobox 5)
- LHX6 (LIM homeobox 6)
- LHX8 (LIM homeobox 8)
- LMO4 (LIM domain only 4)
- LMX1A (LIM homeobox transcription factor 1 alpha)
- LRP6 (LDL receptor related protein 6)
- MAP2 (microtubule associated protein 2)
- MAPT (microtubule associated protein tau)
- MDGA1 (MAM domain containing glycosylphosphatidylinositol anchor 1)
- MDGA2 (MAM domain containing glycosylphosphatidylinositol anchor 2)
- MNX1 (motor neuron and pancreas homeobox 1)
- MYCBP2 (MYC binding protein 2)
- NDNF (neuron derived neurotrophic factor)
- NEUROD1 (neuronal differentiation 1)
- NEUROD4 (neuronal differentiation 4)
- NFIB (nuclear factor I B)
- NOVA2 (NOVA alternative splicing regulator 2)
- NPY (neuropeptide Y)
- NR4A2 (nuclear receptor subfamily 4 group A member 2)
- NRP1 (neuropilin 1)
- NRP2 (neuropilin 2)
- NRXN1 (neurexin 1)
- NTRK2 (neurotrophic receptor tyrosine kinase 2)
- OGDH (oxoglutarate dehydrogenase)
- OPHN1 (oligophrenin 1)
- PAFAH1B1 (platelet activating factor acetylhydrolase 1b regulatory subunit 1)
- PALS1 (protein associated with LIN7 1, MAGUK p55 family member)
- PHOX2B (paired like homeobox 2B)
- PLXNA1 (plexin A1)
- PLXNA3 (plexin A3)
- POU4F2 (POU class 4 homeobox 2)
- PRKCA (protein kinase C alpha)
- PROX1 (prospero homeobox 1)
- PTEN (phosphatase and tensin homolog)
- PTF1A (pancreas associated transcription factor 1a)
- RAC1 (Rac family small GTPase 1)
- RAPGEF2 (Rap guanine nucleotide exchange factor 2)
- ROBO1 (roundabout guidance receptor 1)
- ROBO2 (roundabout guidance receptor 2)
- RORB (RAR related orphan receptor B)
- RYK (receptor like tyrosine kinase)
- SALL1 (spalt like transcription factor 1)
- SCN1B (sodium voltage-gated channel beta subunit 1)
- SCYL2 (SCY1 like pseudokinase 2)
- SEMA3E (semaphorin 3E)
- SERTM2 (serine rich and transmembrane domain containing 2)
- SFRP1 (secreted frizzled related protein 1)
- SFRP2 (secreted frizzled related protein 2)
- SHANK3 (SH3 and multiple ankyrin repeat domains 3)
- SIN3A (SIN3 transcription regulator family member A)
- SLIT2 (slit guidance ligand 2)
- SPAST (spastin)
- SPOCK1 (SPARC (osteonectin), cwcv and kazal like domains proteoglycan 1)
- SPTBN4 (spectrin beta, non-erythrocytic 4)
- SZT2 (SZT2 subunit of KICSTOR complex)
- TAOK1 (TAO kinase 1)
- TBR1 (T-box brain transcription factor 1)
- TBX20 (T-box transcription factor 20)
- TOX (thymocyte selection associated high mobility group box)
- TSKU (tsukushi, small leucine rich proteoglycan)
- TUBA1A (tubulin alpha 1a)
- UQCRQ (ubiquinol-cytochrome c reductase complex III subunit VII)
- WNT1 (Wnt family member 1)
- WNT2 (Wnt family member 2)
- WNT3 (Wnt family member 3)
- WNT3A (Wnt family member 3A)
- WNT5A (Wnt family member 5A)
- WNT9B (Wnt family member 9B)
- ZC4H2 (zinc finger C4H2-type containing)
- ZMIZ1 (zinc finger MIZ-type containing 1)
- ZSWIM6 (zinc finger SWIM-type containing 6)

Gene list: GOBP_CENTRAL_NERVOUS_SYSTEM_NEURON_DIFFERENTIATION
central nervous system neuron differentiation
Exact source: GO:0021953
